Organism: Homo sapiens
Source: Probes & Drugs

Targets (20):
- 1272966: biochemical pActivity 4.97
- CA: biochemical pActivity 7.59; cellular pActivity 7.59
- CA1 (carbonic anhydrase 1): biochemical pActivity 6.96
- CA12 (carbonic anhydrase 12): biochemical pActivity 8.47
- CA14 (carbonic anhydrase 14): biochemical pActivity 7.05
- CA15: biochemical pActivity 7.17
- CA2 (carbonic anhydrase 2): biochemical pActivity 7.48
- CA4 (carbonic anhydrase 4): biochemical pActivity 6.81
- CA5A (carbonic anhydrase 5A): biochemical pActivity 4.64
- CA5B (carbonic anhydrase 5B): biochemical pActivity 4.99
- CA6 (carbonic anhydrase 6): biochemical pActivity 7.07
- CA7 (carbonic anhydrase 7): biochemical pActivity 8.17
- CA9 (carbonic anhydrase 9): biochemical pActivity 7.8
- CAN2: biochemical pActivity 5.41
- CYNT: biochemical pActivity 7.11
- MTCA1: biochemical pActivity 6.12
- MTCA2: biochemical pActivity 5.58
- NCE103: biochemical pActivity 5.96
- ROCK1 (Rho associated coiled-coil containing protein kinase 1): biochemical pActivity 4.42
- ROCK2 (Rho associated coiled-coil containing protein kinase 2): biochemical pActivity 4.59

Compound: PD129783
